human cytomegalovirus infection
Xenopus tropicalis, Alliance of Genome Resources disease annotations

A viral infectious disease that has material basis in Human betaherpesvirus 5 (Cytomegalovirus humanbeta5).

Identifier: DOID:0080827
Parent terms: is a Cytomegalovirus Infections
Evidence codes: IEA electronic annotation

Associated genes (3):
- xilr1 (Ig-like receptor 1): implicated via orthology, IEA based on KIR3DS1 (Hsa)
- ren (renin): marker via orthology, IEA based on REN (Hsa)
- xilr2 (Ig-like receptor 2): implicated via orthology, IEA based on KIR3DS1 (Hsa)
